Organism: Mus musculus
Source: Rat Genome Database disease ontology annotations
Evidence codes: IAGP association of genotype and phenotype; ISO sequence orthology

Genes annotated directly (1):
- Tnfsf11 (tumor necrosis factor (ligand) superfamily, member 11): IAGP from MouseDO; ISO from OMIM; ISO from ClinVar PMID:23762088

Disease: autosomal recessive osteopetrosis 2
An osteopetrosis characterized by autosomal recessive inheritance that has material basis in homozygous mutation in the TNFSF11 gene on chromosome 13q14.
Identifier: DOID:0110943
Synonyms: mild autosomal recessive form of osteopetrosis; OPTB2; osteoclast-poor osteopetrosis; osteopetrosis, mild autosomal recessive form; TNFSF11-RELATED CONDITION
Parent terms: is a autosomal recessive disease; is a osteopetrosis
